Hypernatriuria
Homo sapiens, Human Phenotype Ontology gene annotations

An increased concentration of sodium(1+) in the urine.

Identifier: HP:0012605
Synonyms: Increased urinary sodium
Parent terms: is a Abnormal urine sodium concentration

Genes with this phenotype in their diseases (10):
- AVPR2 (arginine vasopressin receptor 2): nephrogenic syndrome of inappropriate antidiuresis (OMIM:300539, 2/2)
- CYP11A1 (cytochrome P450 family 11 subfamily A member 1): Inherited isolated adrenal insufficiency due to partial CYP11A1 deficiency (ORPHA:289548, very frequent); 46,XY difference of sex development-adrenal insufficiency due to CYP11A1 deficiency (ORPHA:168558, very frequent)
- CLCNKA (chloride voltage-gated channel Ka): Bartter disease type 4B (OMIM:613090)
- MRAP (melanocortin 2 receptor accessory protein): Familial glucocorticoid deficiency (ORPHA:361, frequent)
- BSND (barttin CLCNK type accessory subunit beta): Bartter disease type 4A (OMIM:602522)
- CLCNKB (chloride voltage-gated channel Kb): Bartter disease type 4B (OMIM:613090)
- MC2R (melanocortin 2 receptor): Familial glucocorticoid deficiency (ORPHA:361, frequent)
- STAR (steroidogenic acute regulatory protein): Familial glucocorticoid deficiency (ORPHA:361, frequent)
- TXNRD2 (thioredoxin reductase 2): Familial glucocorticoid deficiency (ORPHA:361, frequent)
- NNT (nicotinamide nucleotide transhydrogenase): Familial glucocorticoid deficiency (ORPHA:361, frequent)
